Organism: Sus scrofa
Source: Gene Ontology annotations
Aspect: biological process
Evidence codes: IEA electronic annotation

Genes annotated directly (3):
- TEFM: involved in, IEA
- PRKAA1 (protein kinase AMP-activated catalytic subunit alpha 1): involved in, IEA
- SIRT3 (sirtuin 3): involved in, IEA

GO term: positive regulation of mitochondrial transcription
Any process that activates or increases the frequency, rate or extent of transcription occurring in the mitochondrion.
Identifier: GO:1903109
Synonyms: positive regulation of transcription from mitochondrial promoter; up regulation of mitochondrial transcription; up regulation of transcription from mitochondrial promoter; up-regulation of mitochondrial transcription; up-regulation of transcription from mitochondrial promoter; upregulation of mitochondrial transcription
Parent terms: is a positive regulation of DNA-templated transcription; is a regulation of mitochondrial transcription
Regulates: positively regulates mitochondrial transcription
